myosin filament (GO:0032982)
Caenorhabditis elegans, WormEnrichr library GO Cellular Component GeneRIF Predicted zscore

Set type: genes predicted for the term from their co-expression with genes already linked to it

Genes (199):
aakg-1, afd-1, agef-1, akap-1, ama-1, apc-17, arid-1, attf-3, atx-2, B0511.12, bltp-2, bris-1, C06B8.7, cand-1, cbp-1, cdap-2, cdh-1, chc-1, cip-2A, cmtr-1, cnk-1, cogc-1, copb-2, csk-1, daf-2,
dcaf-1, denn-4, depd-5, dgk-4, dhc-1, dhhc-8, dip-2, dnbp-1, dock-11, dys-1, eel-1, egl-27, ego-2, epg-5, F07C6.4, F39C12.1, F41H10.3, F54B3.1, F55F10.1, fhip-1, fln-2, fnip-2, frl-1, frm-1, fzr-1,
gap-3, gbf-1, gck-4, gei-8, H05C05.1, hda-4, hecd-1, hgap-2, hpo-11, hrpu-1, hum-2, ints-1, itsn-1, jac-1, laf-1, larp-1, lat-1, let-2, let-363, let-526, let-711, let-765, lin-13, lin-36, lin-59,
lpd-3, lrp-2, lst-6, M01B12.4, M03C11.3, maco-1, mask-1, max-2, mca-3, mel-11, mel-28, mig-38, mrck-1, mtm-10, nhl-2, npp-3, npp-7, pac-1, pad-1, par-1, par-3, pdzd-8, pezo-1, phka-1, phkb-1,
pifk-1A, pis-1, pld-1, plx-1, plx-2, pmr-1, ppm-1.D, pqn-20, pqn-41, pqn-87, psme-4, ptp-3, R04E5.8, R06F6.8, R148.3, rabx-5, rbc-1, rbc-2, rde-12, rga-9, rhgf-3, rig-4, rike-1, rin-1, rle-1,
rme-8, rpm-1, rsks-1, sam-10, sax-7, scc-2, scpr-1, scyl-1, sec-16A.1, sel-2, set-16, sfa-1, shn-1, slmp-1, sma-1, sma-9, snf-6, snrp-200, spc-1, spk-1, src-1, ssl-1, T24B8.7, taf-6.2, tat-5,
tcer-1, ten-1, tftc-1, tln-1, tol-1, trr-1, tsct-2, tsg-101, ttc-7, tub-2, unc-116, unc-16, unc-26, unc-33, unc-34, unc-40, unc-44, unc-53, unc-68, unc-70, unc-73, vab-1, vab-10, vbh-1, vgln-1,
vps-11, vps-13D, vps-15, vps-50, wdfy-3, wnk-1, wve-1, xrn-1, Y32H12A.8, Y39A1A.22, Y41D4B.4, Y50D7A.8, Y55B1AR.2, Y71G12B.13, Y75B8A.13, Y75B8A.6, Y79H2A.3, Y92H12A.5, zfp-1, zfr-1, ZK688.5, zoo-1, zyg-8, zyg-9
